CSN3 (Homo sapiens): relations recorded in curated interaction databases

CSN3 interacts with ARHGAP36 (IntAct/BioGRID) [PMID 32203420]; COPS7A (BioGRID) [PMID 17350042, 17403899]; CSN2 (HPRD) [PMID 12146463]; CSNK2A2 (HPRD) [PMID 11827172]; DMRTB1 (IntAct) [PMID 31515488]; EIF3E (BioGRID) [PMID 12220626]; MAPRE1 (BioGRID) [PMID 17350042]; MGAT5B (BioGRID) [PMID 32296183]; PRNP (IntAct/BioGRID) [PMID 18482256]; PTPDC1 (BioGRID) [PMID 27432908]; RBPMS (IntAct/BioGRID) [PMID 25416956, 31515488]; RELA (BioGRID) [PMID 25486460]; SOCS3 (BioGRID) [PMID 33911869]; TUBG1 (BioGRID) [PMID 17350042]; UBQLN1 (IntAct/BioGRID) [PMID 32296183]; UBQLN2 (IntAct/BioGRID) [PMID 32296183]; VENTX (IntAct/BioGRID) [PMID 32296183]; ZNF76 (IntAct/BioGRID) [PMID 32296183].